Organism: Mus musculus
Source: Alliance of Genome Resources curated wild-type expression
Aspect: anatomical structure

Genes expressed here (26):
- Alk (anaplastic lymphoma kinase): (TS26, RNA in situ) PMID:24811761; (TS27, RNA in situ) PMID:24811761
- Calb1 (calbindin 1): (TS27, immunohistochemistry) PMID:16691566
- Chat (choline O-acetyltransferase): (TS28, RNA in situ) PMID:8922421; (TS28, immunohistochemistry) PMID:14585981; 1 more
- Clip3 (CAP-GLY domain containing linker protein 3): (TS26, RNA in situ) PMID:23482493; (TS28, RNA in situ) PMID:23482493
- Clu (clusterin): (TS28, immunohistochemistry) PMID:18620027; (TS28, RNA in situ) PMID:18620027
- Cntn6 (contactin 6): (TS27, RNA in situ) PMID:10717476; (TS28, RNA in situ) PMID:10717476
- Cul5 (cullin 5): (TS27, knock-in reporter) PMID:30269386; (TS26, knock-in reporter) PMID:30269386; 1 more
- Foxp2 (forkhead box P2): (TS26, immunohistochemistry) PMID:24832731
- Gjc2 (gap junction protein, gamma 2): (TS28, RNA in situ) PMID:11160382
- H2-M3 (histocompatibility 2, M region locus 3): (TS28, RNA in situ) PMID:26040564
- Lifr (LIF receptor alpha): (TS27, knock-in reporter) PMID:7501019
- Lingo1 (leucine rich repeat and Ig domain containing 1): (TS28, immunohistochemistry) PMID:18186492
- Met (met proto-oncogene, receptor tyrosine kinase): (TS26, RNA in situ) PMID:23548689; (TS27, RNA in situ) PMID:23548689
- Nefm (neurofilament, medium polypeptide): (TS27, immunohistochemistry) PMID:16691566
- Nr3c2 (nuclear receptor subfamily 3, group C, member 2): (TS28, immunohistochemistry) PMID:11338179; (TS27, immunohistochemistry) PMID:11338179
- Plp1 (proteolipid protein (myelin) 1): (TS28, immunohistochemistry) PMID:12966208
- Prmt8 (protein arginine N-methyltransferase 8): (TS28, immunohistochemistry) PMID:19576965
- Prph (peripherin): (TS26, RNA in situ) PMID:23482493
- Prss12 (serine protease 12 neurotrypsin (motopsin)): (TS28, RNA in situ) PMID:10095086
- Reg3b (regenerating islet-derived 3 beta): (TS27, RNA in situ) PMID:21681751
- Slc29a4 (solute carrier family 29 (nucleoside transporters), member 4): (TS28, immunohistochemistry) PMID:17408864
- Sncg (synuclein, gamma): (TS28, immunohistochemistry) PMID:14585981; (TS26, immunohistochemistry) PMID:14585981
- Stx12 (syntaxin 12): (TS26, immunohistochemistry) PMID:12172780; (TS28, immunohistochemistry) PMID:12172780
- Sv2a (synaptic vesicle glycoprotein 2a): (TS27, immunohistochemistry) PMID:23937191; (TS26, immunohistochemistry) PMID:23937191; 1 more
- Tnk2 (tyrosine kinase, non-receptor, 2): (TS28, RNA in situ) PMID:16052498; (TS28, RNA in situ) PMID:16750431; 1 more
- Trmt1l (tRNA methyltransferase 1 like): (TS28, knock-in reporter) PMID:17198746

Structure: hypoglossal nucleus
Identifier: EMAPA:35416
Parent terms: is a brainstem nucleus; part of medulla oblongata
